protein arginine N5-methyltransferase activity
Candida albicans SC5314, Gene Ontology annotations

Catalysis of the transfer of a methyl group from S-adenosyl-L-methionine to the delta-nitrogen atom of peptidyl-arginine residues. The reaction is S-adenosyl-L-methionine + [protein]-L-arginine = S-adenosyl-L-homocysteine + [protein]-N5-methyl-L-arginine.

Identifier: GO:0019702
Synonyms: protein arginine N5-methylase activity; protein-arginine delta-N-methyltransferase activity; protein-arginine N5-methyltransferase activity; type IV PRMT activity; type IV protein arginine methyltransferase activity
Parent terms: is a protein-arginine N-methyltransferase activity
Aspect: molecular function
Evidence codes: IBA biological aspect of ancestor

Genes annotated directly (1):
- RMT2 (protein-arginine N5-methyltransferase): enables, IBA
